SRF (Homo sapiens): relations recorded in MSigDB transcription factor motif sets

SRF controls expression of AAK1; AAMDC; AARSD1; ABCA1; ABL1; ABR; ACAA2; ACKR1; ACTA1; ACTB; ACTC1; ACTG2; ACTN1; ACTR3; ACVR1; ADAMTS12; ADAMTSL1; ADGRG4; AGL; AGRP; AKAP12; AKIRIN2; ALG10; ANP32E; ANXA6.
SRF controls expression of AOC3; AQP2; ARF6; ARHGAP1; ARHGEF17; ARPC4; ASB2; ASPA; ASPH; ASXL2; ATF3; ATF4; ATP1A2; ATRX; BCAS3; BDNF; BEST3; BLOC1S1; BNC2; C8orf17; CA3; CABP1; CACNA1B; CALD1; CALN1.
SRF controls expression of CAP1; CASQ1; CAVIN2; CCN1 [PMID 12732141, 12899698]; CCN2; CD248; CDC14A; CDC25B; CDKN1B; CFL1; CFL2; CHD2; CHD6; CHST8; CIPC; CITED2; CKM; CLEC18C; CNN1; CNN2; CNTF; COL1A1; COL1A2; COL23A1; COL8A1.
SRF controls expression of CORO1C; COX14; CRH; CRK; CSMD3; CSNK1E; CSRP1; CTDSP1; CTNND1; CUTA; CX3CL1; CXCL5; CXCL6; DACT3; DAPK3; DCUN1D3; DDX17; DEFB129; DGKG; DHH; DIXDC1; DLL1; DMD; DMPK; DNAJB4.
SRF controls expression of DSTN; DUSP10; DUSP2; DUSP5; DUSP6; DVL3; EDN1; EEF1B2; EFHD1; EGR1 [PMID 2072895, 2109185, 3127059, 3672127, 7624335, 8483478 and 14 more]; EGR2 [PMID 2072895, 2109185, 3127059, 3672127, 7624335, 8483478 and 11 more]; EGR3; EGR4 [PMID 2072895, 2109185, 3127059, 3672127, 7624335, 8483478 and 11 more]; ELAVL4; ELF4; EMILIN2; EML4; EPB41L4B; EPHB1; ERBIN; ESRRA; EVA1C; FAM131B; FAM53C; FAM83H.
SRF controls expression of FGF17; FGF7; FGF8; FGFRL1; FHL2 [PMID 17975004]; FLAD1; FLNC; FOS [PMID 1310326, 7588619, 7600583, 7889942, 8007980, 8262053 and 15 more]; FOSB; FOSL1; FOXE3; FOXO4; FOXP1; FOXP2; FOXP3; FST; G3BP2; GAB2; GADD45G; GFPT2; GGN; GNG8; GPBP1; GPR158; GPR162.
SRF controls expression of GPR20; GRHL3; GRK6; H2AX; H3-3A; H4C9; HAPSTR1; HERC1; HEXIM1; HIVEP3; HNF1B; HOXA1; HOXA3; HOXA5; HOXB4; HOXB5; HOXC4; HOXC5; HOXD10; HOXD13; HTN1; IER2; IFRD1; IGF1; IGF2-AS.
SRF controls expression of IL10; IL17B; INSM1; IP6K1; IRAG1; ITGA7; ITGB1BP2; ITGB6; ITGB8; JPH2; JUNB; KALRN; KBTBD12; KCNA1; KCNH2; KCNJ13; KCNK3; KCNMB1; KCTD15; KDM3A; KIF1B; KIZ; KLF6; KLHL3; KRT17.
SRF controls expression of KRTCAP2; KTN1; LCP1; LDB1; LDB3; LDHA; LDLRAD4; LIN28A; LIN37; LINC00311; LIX1L; LMCD1; LPP; LRP5; LRRFIP1; LRRTM4; LSP1; LTBP1; MANEAL; MAP1A; MAP2K6; MAP3K20; MAPK14; MAPKAPK2; MATR3.
SRF controls expression of MBNL1; MCAM; MCL1; MED13; MEIS1; MEIS2; MIR22HG; MITF; MLIP; MMP14; MRGPRF; MRPS21; MSRB1; MSX1; MUS81; MYADM; MYADML; MYH11; MYL1; MYL11; MYL12A; MYL6; MYL7; MYL9; MYLK.
SRF controls expression of MYO18B; MYO1B; MYO1E; NAV1; NCOA6; NFATC4; NKX2-1; NKX2-2; NKX6-1; NKX6-2; NLGN3; NNAT; NOB1; NOL4; NPAS2; NPAS4; NPM3; NPPA; NPR3; NR2F1; NR2F2; NR4A1; NRAS; NRXN3; NUAK1.
SRF controls expression of ORAI3; OSM; OTX1; PADI2; PAN2; PATL1; PCDH7; PCSK4; PDLIM3; PDLIM4; PDLIM5; PDLIM7; PELI2; PFN1; PHF12; PHOX2B; PICALM; PITPNA; PLCB3; PLN; PLPP3; PNKP; PODN; POPDC2; POU3F4.
SRF controls expression of PPARG; PPP1R12A; PPP2R3A; PRDM1; PRDM11; PRELP; PRKAB2; PRM1; PRMT3; PRMT8; PRR14L; PRUNE2; PSENEN; PTCH1; RAB27A; RAB30; RAI2; RAP1A; RARB; RASD2; RASSF2; RBBP7; RERE; RGS3; RHOJ.
SRF controls expression of RIMS1; RNF39; ROCK2; RRM1; RSF1; RSU1; RUNDC1; SCN3B; SCOC; SCUBE3; SERPINH1; SERTAD4; SETD2; SGK1; SH3BGR; SIN3A; SIPA1; SIX2; SLC16A6; SLC25A4; SLC2A4; SLC35A2; SLC4A3; SLC7A1; SND1.
SRF controls expression of SORT1; SP7; SPAG7; SRD5A2; SREK1; SRP54; SSH3; STAG2; STARD13; STAT5B; STX10; SUB1; SUN2; SUSD1; SVIL; SYNCRIP; TADA3; TAF5L; TAFAZZIN; TAGLN [PMID 15014501]; TANK; TBL1X; TBL1Y; TCF4; TES.
SRF controls expression of TFAP2D; TFE3; TGFB1I1; TGIF1; THBS1; TIMP3; TLCD4; TLE3; TMEM126A; TMEM47; TMEM92; TMOD1; TNMD; TNNC1; TOP1; TPM1; TPM2; TPM3; TRAF3IP2; TRDN; TRIM3; TRIM46; TRIM55; TSPAN2; TUFT1.
SRF controls expression of U2AF1L4; UBE2C; UBE2D3; UBE2H; UNC45B; VASP; VCL [PMID 10428028, 11342553, 12732141]; VGF; VIS1; VIT; WDR1; WDR81; WNT3; WNT5A; XK; YBX3; YRDC; YWHAZ; ZBTB18; ZEB1; ZEB2; ZNF408; ZNF485; ZNF513; ZNF644.
SRF has its expression controlled by EGR2; GATA1; GTF2A1; GTF2A2; HIF1A; MAX; MAZ; MYC; NF1; PAX4; PAX5; POU2F1; REPIN1; VDR; YY1.